GO term: phytochelatin 2 import into vacuole
Species: Candida dubliniensis CD36
Database: Gene Ontology annotations
Description: The directed movement of phytochelatin 2 (PC2) into the vacuole. Phytochelatin 2 is a glutathione-related peptide composed of (gamma-Glu-Cys)n-Gly where n=2, and where the Glu and Cys residues are linked through a gamma-carboxylamide bond.
Identifier: GO:0036246
Synonyms: PC2 import into vacuole
Parent terms: is a oligopeptide transmembrane transport; is a phytochelatin import into vacuole
Aspect: biological process
Evidence codes: IEA electronic annotation

Genes annotated directly (1):
- YCF1 (ATP-binding cassette glutathione S-conjugate transporter): acts upstream of or within, IEA
